Compound: Erianin
Species: Homo sapiens
Database: Probes & Drugs

Targets (17):
- PC (pyruvate carboxylase): inhibitor; biochemical pActivity 8.29
- SRTA: biochemical pActivity 4.18
- TUBA1A (tubulin alpha 1a): biochemical pActivity 5.48
- TUBA1B (tubulin alpha 1b): biochemical pActivity 5.48
- TUBA1C (tubulin alpha 1c): biochemical pActivity 5.48
- TUBA3C (tubulin alpha 3c): biochemical pActivity 5.48
- TUBA3E (tubulin alpha 3e): biochemical pActivity 5.48
- TUBA4A (tubulin alpha 4a): biochemical pActivity 5.48
- TUBB (tubulin beta class I): biochemical pActivity 5.48
- TUBB1 (tubulin beta 1 class VI): biochemical pActivity 5.48
- TUBB2A (tubulin beta 2A class IIa): biochemical pActivity 5.48
- TUBB2B (tubulin beta 2B class IIb): biochemical pActivity 5.8
- TUBB3 (tubulin beta 3 class III): biochemical pActivity 5.48
- TUBB4A (tubulin beta 4A class IVa): biochemical pActivity 5.48
- TUBB4B (tubulin beta 4B class IVb): biochemical pActivity 5.48
- TUBB6 (tubulin beta 6 class V): biochemical pActivity 5.48
- TUBB8 (tubulin beta 8 class VIII): biochemical pActivity 5.48
